glial cell projection (GO:0097386)
Homo sapiens, miEAA, GO Annotations indirect mature

microRNAs (126):
hsa-let-7a-2-3p, hsa-let-7g-3p, hsa-miR-101-3p, hsa-miR-106a-5p, hsa-miR-106b-5p, hsa-miR-1208, hsa-miR-1237-3p, hsa-miR-124-3p, hsa-miR-1248, hsa-miR-1255a, hsa-miR-1255b-5p, hsa-miR-125a-3p, hsa-miR-128-3p, hsa-miR-129-5p, hsa-miR-130b-3p, hsa-miR-134-5p, hsa-miR-143-3p, hsa-miR-17-5p, hsa-miR-183-3p, hsa-miR-183-5p, hsa-miR-186-5p, hsa-miR-1910-5p, hsa-miR-1915-5p, hsa-miR-192-5p, hsa-miR-204-5p,
hsa-miR-20a-5p, hsa-miR-20b-5p, hsa-miR-21-5p, hsa-miR-211-5p, hsa-miR-2113, hsa-miR-2114-5p, hsa-miR-215-5p, hsa-miR-218-5p, hsa-miR-221-3p, hsa-miR-221-5p, hsa-miR-223-3p, hsa-miR-2276-3p, hsa-miR-25-3p, hsa-miR-29a-3p, hsa-miR-29b-3p, hsa-miR-29c-3p, hsa-miR-3157-3p, hsa-miR-335-5p, hsa-miR-34c-3p, hsa-miR-34c-5p, hsa-miR-3529-3p, hsa-miR-3609, hsa-miR-3622b-5p, hsa-miR-3677-5p, hsa-miR-374a-5p,
hsa-miR-375-3p, hsa-miR-3910, hsa-miR-3924, hsa-miR-3926, hsa-miR-4287, hsa-miR-4292, hsa-miR-4308, hsa-miR-431-5p, hsa-miR-4312, hsa-miR-4452, hsa-miR-4469, hsa-miR-4493, hsa-miR-4521, hsa-miR-4527, hsa-miR-455-3p, hsa-miR-4641, hsa-miR-4659a-3p, hsa-miR-4659b-3p, hsa-miR-4685-3p, hsa-miR-4697-3p, hsa-miR-4713-5p, hsa-miR-4720-5p, hsa-miR-4772-3p, hsa-miR-4793-5p, hsa-miR-4796-3p,
hsa-miR-4799-3p, hsa-miR-500a-3p, hsa-miR-500a-5p, hsa-miR-5010-3p, hsa-miR-518a-5p, hsa-miR-519d-3p, hsa-miR-520g-3p, hsa-miR-520h, hsa-miR-526b-3p, hsa-miR-527, hsa-miR-548ah-5p, hsa-miR-548at-5p, hsa-miR-548az-5p, hsa-miR-548n, hsa-miR-548q, hsa-miR-548s, hsa-miR-548t-5p, hsa-miR-5580-3p, hsa-miR-5586-5p, hsa-miR-5588-5p, hsa-miR-584-5p, hsa-miR-605-3p, hsa-miR-6126, hsa-miR-629-3p, hsa-miR-6503-5p,
hsa-miR-6512-3p, hsa-miR-652-5p, hsa-miR-6720-5p, hsa-miR-6741-5p, hsa-miR-6744-5p, hsa-miR-6760-3p, hsa-miR-6791-5p, hsa-miR-6832-3p, hsa-miR-6835-3p, hsa-miR-6849-3p, hsa-miR-6867-3p, hsa-miR-6868-3p, hsa-miR-6875-3p, hsa-miR-6886-3p, hsa-miR-7-5p, hsa-miR-7113-3p, hsa-miR-758-3p, hsa-miR-769-5p, hsa-miR-8063, hsa-miR-8073, hsa-miR-874-3p, hsa-miR-9-3p, hsa-miR-93-3p, hsa-miR-93-5p, hsa-miR-938,
hsa-miR-96-5p
